Organism: Homo sapiens
Source: ChEA3 tissue library, retina
Content: genes co-expressed with the factor in samples of this tissue

Co-expressed genes (300):
ITIH6, MUCL3, NLRP11, IL36B, BTNL9, MTND5P14, ST13P12, COL6A5, LRRC77P, TMPRSS11BNL, ACSM5P1, MTND1P22, CCT6B, TOPAZ1, HMGB1P17, RP11-169D4.4, AC079248.1, UGT1A1, GPX6, FAM153B, ATAD3C, AGBL1, UGT2B15, OR1C1, AL596220.1,
ATP5MGL, RP5-1000K24.2, ANKRD20A3P, TMPRSS13, C10orf53, RHOH, HLA-F, ANKEF1, TAC4, MACC1, RP11-368M16.3, ANKS4B, TARM1, ADAM29, FFAR4, AC079753.4, MTND5P8, MTCO2P12, AL354828.1, NHSL2, AL049794.1, ATP10B, CD226, MS4A10, CD1A,
AL356289.1, RPL3L, VWA3B, KIR3DX1, ITK, CCL5, LPAL2, AC016712.1, PLA2G7, MTCO3P13, GOLGA6L7, MEFV, NECTIN4-AS1, SLC38A6, PLA2G4D, SCML4, ANKLE1, ADCY4, COL6A4P1, FAM180B, PKHD1L1, MTCYBP16, POTEC, PPIAL4G, RP11-693N9.2,
GLIPR1L2, CTC-281F24.3, ACSM2B, MTATP6P19, OR11A1, RP11-74M13.4, SHISAL2A, MROH7, GNRHR2, IKZF3, STRC, C5AR1, TRGV8, MARK2P4, MGAT4C, SKINT1L, EFCAB11, AC073065.3, CHST12, C4orf36, FCN1, REXO1L1P, GDPGP1, HERC2P5, KLHL6,
NOS3, CAPSL, TPTE2, MTND5P3, RP11-307A17.2, HERC2P8, SPC25, EIF3EP2, RP11-492D6.3, MTND6P14, COL28A1, RP11-402K9.1, SLC11A1, ACKR2, HYKK, RP11-159F24.2, SLC9A4, MTCO3P17, FAM124B, SHE, ASB4, FAM221A, SLC19A3, GPR4, NOS1,
OR2T34, PPP5D1P, SIGLEC10, RNF125, CD180, LRRC74B, TIE1, SMR3B, SLC44A3-AS1, CTLA4, TCAF2, IFIT2, AC083899.1, KLRK1, TOGARAM2, PRRG3, KLK2, SYCP1, CEACAM22P, AC004980.9, RGS13, PRKCH, GLRA3, OLR1, CCNYL2,
SLC35E3, LST1, ANXA13, TPH2, KCNJ5, PAX1, AL138479.3, APOB, TDRD12, TRPM8, EPPIN, POU2AF1, CFAP251, OR7E94P, CORIN, KIAA2012, KCNJ15, KRT26, GPRASP3P1, ANKRD20A19P, SHC4, IQCF1, OR7A5, CCDC162P, RAG1,
ZNF630, OTOA, TMEM78, ARL11, HSP90AB7P, MOSPD2, DNAH3, SHOX, WFDC11, CYLC2, TAF1L, SEL1L2, PCDHB1, RP11-167N24.3, MTND5P32, SPINK1, TNFRSF9, RP11-153M7.3, CNR2, NAALADL2, ADGRF2P, ITGAD, LHFPL5, ABO, FBXO24,
LRRC37A5P, ZC3H12D, CTD-2521M24.4, CRYBB2P1, RP11-58E21.1, FAM169BP, ANKRD30B, OLA1P3, DYNAP, DNASE1L3, WHAMMP2, MTND6P3, SPATA2P1, MX2, ALPK1, ZNF396, ZNF675, CCL3, BTBD19, OR1J4, TAT, USHBP1, FAM120C, LINC02898, RP3-499B10.3,
GCNT3, CPN2, HTN3, CFAP54, MS4A2, TMC2, HLA-DPA1, USP17L11, SPATA17, GOLGA2P11, XKR9, RP11-9J18.1, RP11-104C4.6, AC073072.6, BLK, MCOLN2, HAMP, TSLIG3C, MYCBPAP, SLC14A2, PLIN5, C16orf54, PCDHA4, IL12RB1, CYP4F8,
YWHAQP5, DAPK2, CD84, KIF6, LAIR1, P2RY13, RP11-44F14.1, B4GALT4, AC156455.2, HLA-DQB1, KLHL33, GBP4, RPL23AP82, LMNTD1, SULT2A1, RP11-15G8.1, CYP4F11, VWA7, CYP2C9, SLC36A2, ACSM2A, GALR1, PLA2G2D, DPPA4, RGSL1,
OPRM1, OR4A14P, CCDC122, SULT1B1, RP11-526A4.1, TBC1D8B, TMEM105, APELA, NXNL2, TPM4P1, OR10K2, TMEM213, ADH4, GRAMD4P3, PRND, KRT42P, ANKRD26P1, RP3-454G6.2, ZNF506, IDO2, SRARP, FPGT-TNNI3K, MTCYBP7, MCM9, LPO

Transcription factor: DUX4 (double homeobox 4)
